Gene group: Mitochondrial complex IV: cytochrome c oxidase subunits (COX, MT-CO)
Species: Homo sapiens
Database: HGNC gene groups
Description: The enzyme cytochrome c oxidase or Complex IV, EC 1.9.3.1 ) is a large transmembrane protein complex found in bacteria and the mitochondrion of eukaryotes.  It is the last enzyme in the respiratory electron transport chain of mitochondria (or bacteria) located in the mitochondrial (or bacterial) membrane. It receives an electron from each of four cytochrome c molecules, and transfers them to one oxygen molecule, converting molecular oxygen to two molecules of water. In the process, it binds four protons from the inner aqueous phase to make water, and in addition translocates four protons across the membrane, helping to establish a transmembrane difference of proton electrochemical potential that the ATP synthase then uses to synthesize ATP.
Identifier: HGNC group 643
Parent terms: subgroup of Mitochondrial respiratory chain complexes

Members (22):
- COX4I1 (cytochrome c oxidase subunit 4I1)
- COX4I2 (cytochrome c oxidase subunit 4I2)
- COX5A (cytochrome c oxidase subunit 5A)
- COX5B (cytochrome c oxidase subunit 5B)
- COX6A1 (cytochrome c oxidase subunit 6A1)
- COX6A2 (cytochrome c oxidase subunit 6A2)
- COX6B1 (cytochrome c oxidase subunit 6B1)
- COX6B2 (cytochrome c oxidase subunit 6B2)
- COX6C (cytochrome c oxidase subunit 6C)
- COX7A1 (cytochrome c oxidase subunit 7A1)
- COX7A2 (cytochrome c oxidase subunit 7A2)
- COX7B (cytochrome c oxidase subunit 7B)
- COX7B2 (cytochrome c oxidase subunit 7B2)
- COX7C (cytochrome c oxidase subunit 7C)
- COX8A (cytochrome c oxidase subunit 8A)
- COX8C (cytochrome c oxidase subunit 8C)
- COXFA4 (cytochrome c oxidase associated subunit FA4)
- COXFA4L2 (cytochrome c oxidase hypoxia associated subunit FA4L2)
- COXFA4L3 (cytochrome c oxidase associated subunit FA4L3)
- MT-CO1 (mitochondrially encoded cytochrome c oxidase I)
- MT-CO2 (mitochondrially encoded cytochrome c oxidase II)
- MT-CO3 (mitochondrially encoded cytochrome c oxidase III)
